ZNF385B (zinc finger protein 385B)
Homo sapiens, ChEA3 tissue library, adipose

Content: genes co-expressed with the factor in samples of this tissue

Co-expressed genes (300):
PLCH1 COL4A5 MAB21L2 PCDHA2 RBM46 PI15 SLC2A12 LINC03040 SULT1E1 WLS S100A5 ARMC12 PCDHB2 CMBL LHX8 COL11A1 NLRP2 FIBIN TP53INP2 DKK2 CNTN5 MEF2B PCDHA12 MSX2 FABP3
COL21A1 PCDHGB1 ZSCAN1 DLX1 ZSWIM2 CCDC190 AMH PEBP4 CDHR1 AP000344.4 ENDOD1 PCDHGB6 PPIF FRZB KLF5 PLA2R1 ADRA1B FRMD7 NID2 SYPL2 KLHL38 MAB21L1 DHCR24 ERG28 CTD-2008P7.6
EPHA7 TRIM9 KCNK12 EDNRA MAGED2 PAPLN MATN3 SIX1 PLEKHH1 PIK3R2 LCNL1 IGFBP2 GSDMC GDF5 ZMAT3 C4B TGFB2 CLCN4 COL27A1 PIGQP1 FDPS SMARCA1 RPS15AP36 OCA2 SNTB1
TTC23L BMP1 RP11-359E7.3 PRUNE2 DLX2 RGS9BP FZD2 PHKA1 CD82 AC234582.1 RP1-34B20.4 IVD DNAH10OS CCND3 RP11-434D2.9 NID1 IGF2 NEUROG3 ALDH1L1 GEMIN8P4 MID1IP1 FADS2 SQLE ECEL1P2 CCDC160
SH3PXD2A PRSS35 RAD51AP2 MTSS2 GPR62 SIX2 CHST2 RTL5 NKAIN4 LRIT2 PNPLA3 SLC16A12 PPARGC1A GSPT2 KCNIP3 PRDM11 OMD BUD13P1 LRRC31 MAGED4 OPN3 ARHGAP23 COL8A1 PKIB TAS2R1
CDKN2A SC5D AC007325.2 CADM3 KIAA1755 SREBF2 APOE IDH2 DHCR7 MOGAT2 OLFML2A MMP23A GLIS1 OGDHL FLRT3 TRIM62 CYP21A1P SLC4A11 SHISA4 COL9A3 AC016629.7 UBFD1 IGSF9B PFN2 EXTL3
KLRG2 ELAVL2 C11orf87 APMAP SLC2A5 CHPF BPI CPS1 FAM171B AACS TRIM67 LSS SERINC2 NOXO1 PPP1R1C PGRMC1 FBXL16 TMPRSS5 ANKRD13B P3H2 HPS5 DAG1 IGF2BP1 CCDC8 NXPH4
B3GALT2 NIPAL3 GPR37 CAMKMT MMUT AQP3 ADAMTS13 CASQ2 AC018755.16 G6PD MAGED4B EPHB6 PTGDS NR2F2 MAGED1 ZFTA ZSWIM5P2 RHBDL1 SNRPN PALLD H2BC12 VN2R19P PSKH1 FMO6P POMT2
GALNT2 RETREG1 AC020915.2 PURG SPATA45 ACHE CTXN1 RP11-927P21.9 PTPRG NRCAM GNAS SLITRK1 CALY TUBA5P NCDN RP11-712B9.5 SPATA18 PRR18 PCDHA1 NDST4 SLC38A4 F2RL2 DDO RTL8B SUSD2
RP11-452G18.2 SLC26A6 GABRR2 PRODH LRRC37A13P CTDSPL POU3F1 SYT1 XXYLT1 TMEM198 DYRK1B CACNA1H MAGEL2 RP4-730K3.3 ERBB2 WFIKKN2 IGF2BP3 RPS6KA2 CLPTM1 COL5A2 TMEM184C RP11-740C1.2 HMGCS1 PLXNB2 FO538757.2
NSMF PCSK9 CBX6 C4A B4GALNT4 SLC4A2 SUMO2P17 RP11-371A22.1 UCP1 PTPDC1 MFGE8 EBP TLCD1 GDF11 PTK2B LIN28B LLGL1 GAL3ST3 RP11-96J19.4 MTMR1 VCL ATP6AP1 POU3F3 MSMO1 IGF2BP2
OBSL1 ATG9B PLTP RABIF PSMC1P1 CACNA2D4 MC4R AWAT2 PCDHA11 MBTPS2 SULT4A1 WDR64 DKK3 CORIN DDB1 CUL7 SCAMP5 SIX4 TUBB2B ACTG2 USP35 SLCO4C1 COL1A1 SLC44A5 RP11-100G15.7
